Organism: Homo sapiens
Source: DisGeNET, all sources
Class: Mental or Behavioral Dysfunction

Score 0.1 to 0.3 (5):
COMT, CYP2D6, OPRM1, TRPV1, FLVCR1

Score below 0.1, mostly text-mined (199):
FLNB, OPRK1, PTGS2, USO1, NXF1, SEC14L2, CNR2, IL6, ABCB1, TAC1, CNR1, CYP3A4, MC1R, NTS, POMC, ERAS, IL1B, IL10, MT-CO2, PNOC, TNF, SLC6A5, PPP1R2C, MTCO2P12, GCH1,
GRM2, NARS1, NPY, TAT, TCF21, UGT2B7, NPFF, TRPM8, CORO7, SPNS1, ADORA1, ADRA1A, ADRA2B, AGTR2, ARRB2, BRS3, CALCA, CCK, CRP, CYP2D7, EDNRA, FABP5, GGTA1P, GPR42, HCRT,
IL1RN, MME, NGF, OPRL1, P2RX3, PENK, MAPK1, SLC2A1, SSTR4, TLR4, TYRP1, FZD4, LPAR2, TBPL1, CXCR6, MGLL, LPAR3, ACKR3, LGR6, NPVF, MRGPRX3, MRGPRX4, GPR151, OXER1, GPRC6A,
MRGPRX1, VN1R17P, GPR166P, ADCYAP1, GRK2, AP1B1, AIF1, ARSA, AVP, AVPR1A, AVPR1B, BID, CXCR5, CA8, CACNA1B, CAT, CHRNA4, COX8A, CPOX, CRH, CRK, MAPK14, CSF3, CTRL, CTSS,
CYP2B6, CYP2C9, CYP3A5, CYP19A1, DBP, DRD2, EDA, EDN1, EDNRB, EPHB2, F5, FAAH, GAD2, OPN1MW, GLRA1, GMDS, GPT, GPX1, GPX3, NR3C1, GRM8, IL1A, IL2, IL4, KCNJ6,
KIT, MAP6, MDH2, MLN, MMP9, NKTR, OPRD1, SLC67A1, OXTR, P2RX4, P2RX7, PCSK5, CFP, PLCB4, POU2F1, PPARA, PRKCE, MAPK3, REST, ROM1, CCL1, CCL2, CCL7, SLC1A2, SLC22A1,
SOD1, SST, TBCA, TLR2, VEGFA, VWF, WAS, AIMP2, USP5, MIA, TNFSF11, RGS9, CHRNA6, NOL3, GPR55, ASIC3, PPIG, COX5A, GRAP2, RAB3D, SIGMAR1, CXCL13, AHSA1, SMR3B, COMMD3,
PART1, RNF19A, POLDIP2, NOX1, DESI1, CD274, KCNIP3, MZB1, TRPV2, OPRPN, ATAT1, RNF34, TET1, IL33, GPR139, SLC35G1, MLKL, QRFP, HCN1, NPS, OPN1MW2, OPN1MW3, PERCC1, LOC107987479

Disease: Agnosia for Pain
UMLS: C0563625
